Set: A-375
Species: Homo sapiens
Database: Enrichr library DepMap WG CRISPR Screens Sanger CellLines 2019
Set type: genes whose CRISPR knockout reduces the fitness of a cancer cell line
Resource: https://depmap.org/

Genes (317):
ACTR1A, SDHD, MOCS3, NOP9, UMPS, IL18, FDXR, XCL1, MRPS6, CTU1, PRB4, RHOA, LIAS, UBIAD1, TAF8, SCGB1C1, ITGAV, FNTB, WDR74, SLC25A5, CFAP20, DLST, MRPL37, PRAMEF11, PTP4A1,
BAK1, POLR2M, ATL2, TFDP1, MESD, SRC, EMC7, JMJD6, PPP2CA, SEC63, SETD5, METAP2, RRAGA, ILK, ELF2, POLR1E, FXN, TLK2, CTPS1, TCERG1, IDH3A, SDHB, CKS2, FEN1, TRMT6,
GET3, UQCRC2, TPRKB, ITPK1, BCS1L, RBM10, SPANXA2, GTF3C5, EIF4B, FAR2, BRAF, IGF1R, YY1, NAA30, SLC30A9, KRTAP4-12, ARPC2, KIF14, NDUFA11, DMAC2, GYPE, EMC3, TTC4, ADAT3, STX5,
URM1, MRPL23, HNRNPA1, PFDN5, ZNF141, ELP5, DNMT1, ARFRP1, EEF1G, NDUFA2, ING3, RBBP7, IFNA1, MRPL58, ELP2, MRPS11, MRPL50, PFN1, CNOT9, ORC5, MMS19, QRSL1, KATNB1, S100G, TOMM20,
DOHH, LAGE3, ACTR3, SNRPC, HSP90B1, HUWE1, BOLA3, ZNF705D, OLA1, CTU2, CCNB1, NELFE, UQCR10, CDK12, CDIN1, DNAJC9, GFM1, INTS12, H2BC5, MRPS18C, PIGY, PPIL1, ZMAT5, ZNHIT6, CEP55,
MRPL38, OGDH, LAMTOR4, GLRX5, DHX33, METAP1, KAT7, CXXC1, KDM8, RNF8, LLPH, NEDD4L, XPOT, ITPA, DNAJC11, ZRSR2, HIKESHI, VBP1, C19orf53, VEZT, H2BC21, VPS16, UQCRQ, IFNA21, ELOF1,
UBE2S, NDUFAF1, IPO7, ASCC3, WDR24, LCMT1, ZNF574, MDM2, GAGE12H, THG1L, TMEM258, RPL36AL, SASS6, GLT8D1, CYCS, PDCD5, RTCB, PTPA, BCAR3, ANKRD36, DDX51, SEC62, SRF, EAPP, RRAGC,
NFU1, STT3A, MTHFD1, COG3, UQCRH, COX4I1, VOPP1, RTEL1, PIGC, RTRAF, TMX2, TDG, DDX1, DSTN, MTIF2, MDM4, TLCD1, GET4, WDR7, PTK2, USP36, RANBP1, CCAR1, VEZF1, UQCRC1,
NOC4L, RPRD1B, MRPL17, FNBP4, LIMS4, RBSN, DCLRE1B, COXFA4, BORA, DHPS, MNAT1, SOX10, HEATR3, FERMT2, SLC25A38, GABPB1, NDE1, TOR1AIP2, KRTAP9-6, HSCB, ATP5PB, COG1, CHD1, PDSS1, GET1,
OIP5, NRBF2, TDP2, DIS3, CMTR1, GOLT1B, GTF3C4, TRA2B, ENO1, H2AB1, ACSL3, MRPL27, MRGBP, GSK3B, TPI1, SNAP23, XRCC2, PRDX3, MRPL41, RPIA, WDR55, GNB1L, ADAR, GTF3C3, ISCA1,
PUM3, ORC3, GMNN, MVD, ZCRB1, UNC50, NDUFB10, TEFM, MATR3, TCEAL7, MT1H, SSX3, KRTAP9-2, UQCRB, NXT1, MRPL10, VMA22, CHORDC1, PSG2, WWTR1, BRD2, IPPK, ARPC3, SUZ12, PPAN-P2RY11,
NDOR1, KNTC1, TUFM, SLC39A10, CHCHD3, SMS, OSTC, GTF2H2, LAMTOR2, NASP, AIRIM, VRK1, MRPL45, GFER, ASH2L, RPN1, SUPT4H1, DPY30, PFDN1, EIF4G1, ZFAND5, MRPS35, CAB39, PTGES3, TELO2,
EED, ZNF285, METTL15, AHCY, CAD, GAPDH, PINX1, TAGLN2, SYNCRIP, PPP2R2A, PGAM1, XRCC3, ARL8B, BARD1, MICOS10, RLIM, NDUFAB1
